Organism: Homo sapiens
Source: DisGeNET, all sources
Class: Neoplastic Process

Score 0.1 to 0.3 (1):
- CDH1 (cadherin 1)

Score below 0.1, mostly text-mined (69):
- ALK (ALK receptor tyrosine kinase)
- MUC2 (mucin 2, oligomeric mucus/gel-forming)
- TMEM207 (transmembrane protein 207)
- CDKN2A (cyclin dependent kinase inhibitor 2A)
- KRAS (KRas proto-oncogene, GTPase)
- MUC5AC (mucin 5AC, oligomeric mucus/gel-forming)
- BRAF (B-Raf proto-oncogene, serine/threonine kinase)
- CDX2 (caudal type homeobox 2)
- EGFR (epidermal growth factor receptor)
- ERBB2 (erb-b2 receptor tyrosine kinase 2)
- GATA3 (GATA binding protein 3)
- SMAD4 (SMAD family member 4)
- PIK3CA (phosphatidylinositol-4,5-bisphosphate 3-kinase catalytic subunit alpha)
- CLDN18 (claudin 18)
- REG4 (regenerating family member 4)
- H3P10 (H3 histone pseudogene 10)
- APC (APC regulator of Wnt signaling pathway)
- ATOH1 (atonal bHLH transcription factor 1)
- BCL2 (BCL2 apoptosis regulator)
- CASP10 (caspase 10)
- RUNX1 (RUNX family transcription factor 1)
- CD68 (CD68 molecule)
- MAPK14 (mitogen-activated protein kinase 14)
- CTNNA1 (catenin alpha 1)
- CTNNB1 (catenin beta 1)
- CTSE (cathepsin E)
- DNMT1 (DNA methyltransferase 1)
- DNMT3A (DNA methyltransferase 3 alpha)
- ESR1 (estrogen receptor 1)
- GZMB (granzyme B)
- MECP2 (methyl-CpG binding protein 2)
- MGMT (O-6-methylguanine-DNA methyltransferase)
- MME (membrane metalloendopeptidase)
- MMP13 (matrix metallopeptidase 13)
- MUC1 (mucin 1, cell surface associated)
- MUC3A (mucin 3A, cell surface associated)
- MUC4 (mucin 4, cell surface associated)
- MUC6 (mucin 6, oligomeric mucus/gel-forming (gene/pseudogene))
- NCAM1 (neural cell adhesion molecule 1)
- PIK3CB (phosphatidylinositol-4,5-bisphosphate 3-kinase catalytic subunit beta)
- PIK3CD (phosphatidylinositol-4,5-bisphosphate 3-kinase catalytic subunit delta)
- PIK3CG (phosphatidylinositol-4,5-bisphosphate 3-kinase catalytic subunit gamma)
- PLA2G1B (phospholipase A2 group IB)
- PLA2G2A (phospholipase A2 group IIA)
- PTEN (phosphatase and tensin homolog)
- REG1A (regenerating family member 1 alpha)
- CCL21 (C-C motif chemokine ligand 21)
- SLC2A1 (solute carrier family 2 member 1)
- TAFAZZIN (tafazzin, phospholipid-lysophospholipid transacylase)
- NKX2-1 (NK2 homeobox 1)
- TP53 (tumor protein p53)
- TTF1 (transcription termination factor 1)
- WNT8B (Wnt family member 8B)
- PLA2G6 (phospholipase A2 group VI)
- RAB33A (RAB33A, member RAS oncogene family)
- CCS (copper chaperone for superoxide dismutase)
- PDPN (podoplanin)
- STARD3 (StAR related lipid transfer domain containing 3)
- ARHGAP26 (Rho GTPase activating protein 26)
- SATB2 (SATB homeobox 2)
- WWTR1 (WW domain containing transcription regulator 1)
- EML4 (EMAP like 4)
- FOXP3 (forkhead box P3)
- WWOX (WW domain containing oxidoreductase)
- GALNT14 (polypeptide N-acetylgalactosaminyltransferase 14)
- NOXO1 (NADPH oxidase organizer 1)
- DOCK11 (dedicator of cytokinesis 11)
- CADM4 (cell adhesion molecule 4)
- MIR95 (microRNA 95)

Disease: Carcinoma, Signet Ring Cell
UMLS: C0206696
